# Kinome_837

Organism: Homo sapiens
Source: DSigDB
Evidence: kinase inhibitor profiling, Roche panel

Targets (2):
- CLK2 (CDC like kinase 2): Ki 10.0 nM
- DYRK1A (dual specificity tyrosine phosphorylation regulated kinase 1A): Ki 10.0 nM
